# Cholesterol biosynthesis

Organism: Homo sapiens
Source: Human Protein Atlas

Genes (21):
- CYB5R3 (cytochrome b5 reductase 3)
- CYP51A1 (cytochrome P450 family 51 subfamily A member 1)
- DHCR24 (24-dehydrocholesterol reductase)
- DHCR7 (7-dehydrocholesterol reductase)
- EBP (EBP cholestenol delta-isomerase)
- FDFT1 (farnesyl-diphosphate farnesyltransferase 1)
- FDPS (farnesyl diphosphate synthase)
- HMGCR (3-hydroxy-3-methylglutaryl-CoA reductase)
- HMGCS1 (3-hydroxy-3-methylglutaryl-CoA synthase 1)
- HMGCS2 (3-hydroxy-3-methylglutaryl-CoA synthase 2)
- IDI1 (isopentenyl-diphosphate delta isomerase 1)
- IDI2 (isopentenyl-diphosphate delta isomerase 2)
- LBR (lamin B receptor)
- MSMO1 (methylsterol monooxygenase 1)
- MVD (mevalonate diphosphate decarboxylase)
- MVK (mevalonate kinase)
- NSDHL (NAD(P) dependent 3-beta-hydroxysteroid dehydrogenase NSDHL)
- PMVK (phosphomevalonate kinase)
- PRKAA1 (protein kinase AMP-activated catalytic subunit alpha 1)
- PRKAA2 (protein kinase AMP-activated catalytic subunit alpha 2)
- TM7SF2 (transmembrane 7 superfamily member 2)
